Transcription factor: MYBL1 (MYB proto-oncogene like 1)
Species: Homo sapiens
Database: ChEA3 tissue library, urinary
Content: genes co-expressed with the factor in samples of this tissue

Co-expressed genes (300):
NCEH1, RP11-381E24.1, CEP55, IKBIP, HJURP, CORO1C, ELFN2, ANLN, DIAPH3, PLK2, POP1, B4GALNT1, STAC, GS1-393G12.13, LRP12, TPM3, ECT2, ADAMTS3, ATP5MC1P4, TGFB2, NRG1, CKAP2L, PSMD2, DCBLD2, LL0XNC01-116E7.1,
SHCBP1, EPDR1, E2F7, CDH2, POLH, AC009237.17, AC009238.7, FLNA, MYH9, VIM, CDK6, TUBA1C, AXL, MELK, CDV3, CAP2, CMTM1, C6orf58, RACGAP1, CKLF-CMTM1, ANKRD33B, GPR45, ARHGAP11A, PIP4K2A, AC114776.1,
SHOX2, CCNE2, RPL38P4, PFKP, CIP2A, GFRA1, RGS20, RP11-153F5.3, TPX2, GLIPR1, EIF5A2, KIF18A, TRIM55, TYMS, ZNF367, NEK6, RECQL, KCTD4, OGFRL1, MSANTD3, LL0XNC01-116E7.4, CALU, OTUB2, GALNT10, ASPHD1,
SPDL1, CDCA3, IQGAP3, LL0XNC01-116E7.5, MAP7D3, MICB, AK5, BTN2A2, KDELR3, CATSPERQ, CTB-60B18.15, ALPK2, RPL13AP20, RUMY3, FAS, MB21D2, RAET1K, APBB1IP, QRFP, TMEM185B, JPT2, TRAF2, ANKRD52, CENPA, MICAL2,
OPN1SW, LOXL2, SH2D5, BMAL2, USB1, CSF2, MET, OR2AG2, MCU, RP3-403A15.5, YWHAG, KIRREL1, NEIL3, NPM1P9, RFLNA, AURKA, APOBEC3B, RP11-121C6.4, LAYN, PAX6, SSR3, CDK15, CENPO, RAB3B, TBX15,
PRR11, RHEBL1, CYCSP24, NUF2, CD70, CDCA8, GNG12, RP11-564P9.1, TDRD9, MTCL3, UCHL1, FOSL1, PLCB4, UBASH3B, CEACAMP11, RBM24, BTG4, NETO2, CDKN3, GAS2L3, LGALS1, GPRIN1, ACTG1P13, TGFA, UCN2,
LRP8, FLNC, ADAM9, GPR180, NCS1, HMSD, LIF, CHST3, TUBA1B, RP11-27I1.6, RP11-467D10.2, C18orf54, KNSTRN, WNT5B, CD274, KCNQ5, HSPA8, ELOVL5, ZNF239, RP11-496I2.5, RP11-115N12.1, PEA15, SIRPA, MTFR2, RRM2,
RP11-686D22.7, HNRNPA1P16, RHEB, RAD21L1, C1QL1, STIL, PTPRJ, PGAM1P1, OSGIN2, USP13, ACTN1, KRTAP2-3, RP11-29H23.5, KIF20A, ACTR3, SACK1D, ZWINT, PPME1, COTL1, ERI1, EFHD2, HDGF, GPR15, SOAT1, EMP3,
NFE2L3, TLL2, RUMY1, CATSPER1, AC012512.1, TUBB6, RTL3, RNF4, OXTR, HPS3, ACTL6A, SKA3, CHRNA10, TGFBRAP1, YY2, SLC35G1, RPL29P19, RNF182, CCT6A, LRRC59, UAP1, RP11-187C18.3, TDRD7, RP1-139G21.4, PSMB2,
DBF4, MDGA2, HHIPL2, AC087350.1, PON2, KIAA0408, DDX43P3, DNAJC9, RP11-173M1.5, AC004381.6, KIFBP, TRBV7-3, GALNT7, RAB41, SLC71A2, COLGALT1, CNTNAP1, RP11-248C1.4, PLA2G12AP1, KIRREL3, HNRNPCP1, FHL2, TEAD4, EDIL3, NDC80,
CCT5, KCNH1, METTL13, KCND1, NNMT, C11orf24, KIF20B, FGF5, PLIN3, CAVIN1, PHF19, PKM, GNA12, STK17A, ATAD2, TMEM178B, DDIAS, MOK, KIF14, PSRC1, GOLT1B, UBE2CP2, VCL, RP11-730A19.9, TSLIG3A,
HMMR, SLC38A12, VKORC1L1, PSMD14, RP11-686D22.3, ERLIN1, DHCR24, KCNMA1, RAD51, CALR, LRRC20, WWTR1, AC009238.8, PLK4, NMI, USP14, DAP3, PSMD1, AC008268.2, NEMP1, ARPC1B, IL12A, AMZ1, CKLF, SF3B4
